# cerebellum maturation

Organism: Rattus norvegicus
Source: Gene Ontology annotations
Aspect: biological process
Evidence codes: ISO sequence orthology

A developmental process, independent of morphogenetic (shape) change, that is required for the cerebellum to attain its fully functional state. The cerebellum is the portion of the brain in the back of the head between the cerebrum and the pons. The cerebellum controls balance for walking and standing, modulates the force and range of movement and is involved in the learning of motor skills.

Genes annotated directly (1):
- Cacna1a (calcium voltage-gated channel subunit alpha1 A): acts upstream of or within, ISO

Further genes annotated to more specific terms (3):
Rere, Arcn1, Cend1

Identifier: GO:0021590
Parent terms: is a anatomical structure maturation; part of cerebellum development; part of hindbrain maturation
Child terms with annotated genes: cerebellar cortex maturation (3)
